Organism: Homo sapiens
Source: Harmonizome dataset DisGeNET Gene-Disease Associations
Set type: disease
Association: gene-disease associations curated from genetic association studies
Measurement: genetic association by data aggregation from genome-wide association and other genetic association studies

Genes (27):
ABL2, AHSG, CARS1, CTSC, DARS2, DGUOK, EDAR, FANCI, FARS2, FAS, HTT, IGFALS, MPV17, NARS2, NPTX2, OSR1, PARS2, POLG, PRNP, RERE, RLBP1, SMN1, SMN2, SNCB, SOD1,
TWNK, TYMP

Gene set: Alpers Syndrome (Disorder)
Link: https://www.disgenet.org/browser/0/1/0/C0205710
